Organism: Saccharomyces cerevisiae S288C
Source: Gene Ontology annotations
Aspect: biological process
Evidence codes: IMP mutant phenotype

Genes annotated directly (4):
- EXO70: involved in, IMP PMID:15583030; IMP PMID:18946089
- EXO84: involved in, IMP PMID:15788396
- SEC3: involved in, IMP PMID:15583030
- SEC5: involved in, IMP PMID:15583030

GO term: exocyst assembly
The aggregation, arrangement and bonding together of various polypeptides into the exocyst complex.
Identifier: GO:0001927
Parent terms: is a protein-containing complex assembly
